FAM170A (family with sequence similarity 170 member A)
Homo sapiens, ChEA3 tissue library, prostate

Content: genes co-expressed with the factor in samples of this tissue

Co-expressed genes (300):
RP3-336K20__B.2, RP4-801G22.3, AQP12A, AC092578.1, RP4-771M4.2, RP4-633H17.2, AC007969.4, MTND3P16, MTND4LP17, RPS17P1, AC016561.1, RP11-756P10.1, LIN28AP1, CTD-2593A12.3, RP11-690C23.3, AQP12B, RP11-270B14.1, RP11-122G18.9, MSGN1, RP4-682E18.1, Z95704.3, CYCSP12, BCL2L12P1, C1orf185, AC096649.1,
RP11-373N24.2, ACOT12, MCFD2P1, AC092159.1, MAS1L, RP11-136I13.1, DPPA2P3, RPL3P13, RP3-522D1.2, PABPC1P7, CTD-2301A4.1, CTXN3, RP11-731C17.1, UBL5P3, H1-8, MRPL50P1, ASS1P7, RP11-369K17.2, RP11-480D4.4, ELOCP21, AC092933.3, RP11-98D18.7, C3orf22, PRSS46P, MRPL57P3,
RP11-435F17.3, GUSBP6, AC005041.11, RP11-517B11.6, RP11-447H19.4, GTF3AP1, AC069213.4, CTC-447K7.1, RP11-478C6.1, UBTFL8, VN1R13P, DUX4L9, DAP3P2, A4GNT, RPL6P9, RP11-451H23.1, NPY5R, RP5-837O21.2, MARK3P3, RPL7P17, RP11-440D17.5, POU4F3, OR7E122P, RPSAP39, IL17B,
CTD-2522B17.8, RP11-492I2.1, BRD9P2, CTC-563A5.4, SEPHS1P6, EIF3KP1, RP11-648M2.1, RP11-416H1.1, RP3-520B18.1, RPL23AP40, OR13Z3P, GTF2F2P1, RP11-550I24.3, RP11-708J19.3, GNAT1, RP11-449H3.2, SMIM23, RXFP3, CTD-3214H19.12, SNAI1P1, MTCO2P21, RPL21P42, RP11-457M11.6, ZDHHC19, RP11-123J14.4,
RP11-332L8.1, CFAP100, KRT18P63, IL38, CTD-2235C13.1, HSD3BP3, RP11-669B18.1, ROPN1, AOX3P, HTR1F, TMED10P2, C5orf52, TVP23BP1, RP11-72K17.1, ACTG1P1, AC015977.5, RP11-57B24.1, COX6B1P5, HSPE1P23, RP11-466G12.2, RP11-206P5.2, RP11-530A18.1, ALG1L6P, RP11-10L12.1, RP11-546B8.3,
HELT, RPL17P17, RP11-478C6.6, RP11-447L10.1, RP11-390G14.1, HMGA1P2, RP11-764I5.1, OR14L1, DDX11L10, TRIML1, SLC25A31, AC007919.19, ZNF474, HMGB3P3, COX20P2, GAPDHP47, CTD-2275D10.2, SLC31A1P1, RP11-157J24.1, BCL9P1, SETP11, TEKT4, RP11-10K17.3, SPZ1, PRDX2P3,
ALG1L7P, RP11-201K10.3, ALLC, SOX30, LRRC14B, HUS1B, GMPSP1, RP11-798K23.5, GPX5, TRIM61, AC011242.5, TXNRD3, GABRG1, TMPRSS11GP, CPA3, SETP17, AC009237.11, DDTP1, RP11-72M10.4, SLC17A3, CTD-2195M15.1, KRT18P15, RP11-420L9.2, CTD-2015H6.2, RP11-447H19.3,
MTATP6P13, GCNT2P1, RP11-780M14.1, RP11-26H16.4, DAZL, FOXD4L1, PLAC8L1, RP1-130G2.1, RPL12P21, VN1R20P, CCDC185, CTC-428G20.1, ADAD1, AF196972.3, SEPHS2P1, AC016894.1, RAB5CP2, AC020550.7, GAPDHP59, XBP1P1, RPL7P18, WBP11P1, PDHA1P1, KCNMB2, RP11-395L14.13,
TMED11P, ZNF33CP, RP11-83A24.1, PRAMEF12, RP11-119J18.1, RP11-529F4.1, MTND4P11, RP11-384L8.2, SLC6A7, RP11-529A4.4, ZNF732, BTN1A1, RP11-163O19.8, PIP5K1P1, RPS14P8, SLC25A2, ALMS1P1, RPL7P15, RP5-966M1.7, SLC34A1, ZNF366, RP11-381E24.4, RPL38P4, ERICH6, PRAMEF22,
TM4SF19-DYNLT2B, HMGB3P22, RP11-281O15.7, RP11-723O4.3, RP11-461G12.2, HSPA8P19, AC007679.4, RP11-529H22.1, RP11-1029M24.1, MTCO3P9, NR1I2, RP11-65E22.2, RPL7AP26, LARP1P1, KRT8P29, GNL3LP1, SERBP1P3, OTP, AC011742.3, RP11-72K17.2, AFP, TMPRSS7, RP3-400B16.2, CCDC190, ZNF603P,
ROPN1B, AC010900.2, AC104451.2, RP11-15B17.2, SETP12, DPPA2P2, HESX1, CTD-2375G15.1, RP11-567M21.3, GBA3, RP11-299J3.6, TLR9, MYL12BP2, SPINK8, SLC4A9, RP11-214O14.1, OR7E59P, AC138517.6, TMCO5A, RPS4XP7, TMPRSS11CP, APOC4, AC069257.6, RP11-456N14.6, HGFAC,
SMARCE1P6, BOLA2P2, FOSL1P1, IL5, ZNF602P, PCDHA1, AC132008.1, TEX44, TTC23L, CDHR2, PRSS45P, TIFAB, AC016577.1, ARHGAP42P5, SOWAHA, RP11-92K2.2, AC092651.1, HMGB1P27, FGF18, TXNP5, AC097523.1, LTC4S, RP11-546B8.6, KRT18P34, HMGN2P28
